SLC66A1LP (Homo sapiens): relations recorded in curated interaction databases

SLC66A1LP interacts with ANKRD40 (BioGRID) [PMID 33961781]; ASRGL1 (BioGRID) [PMID 33961781]; CFTR (IntAct) [PMID 35156780]; MEOX2 (BioGRID) [PMID 32296183]; NBR1 (BioGRID) [PMID 33961781]; POTEE (BioGRID) [PMID 33961781]; PRKCI (BioGRID) [PMID 33961781]; TTC9C (BioGRID) [PMID 33961781]; UBB (BioGRID) [PMID 33961781].